microRNA set: AMY1B
Species: Homo sapiens
Database: miEAA, miRTarBase mature

microRNAs (1):
hsa-miR-335-5p
